ztf-28 (C2H2-type domain-containing protein) (part 2 of 3)
Caenorhabditis elegans, TF2DNA, genes with a predicted binding site upstream

Predicted targets, continued:
F52D2.7, F52E1.17, F52E1.5, F52E10.4, F52F10.2, F52F12.8, F52F12.9, F52G3.3, F52G3.4, F52H2.15, F52H2.3, F53A10.2, F53A2.1, F53A2.3, F53A3.1, F53A9.3, F53B1.3, F53B1.9, F53B2.1, F53B3.3, F53B7.4, F53C3.11, F53C3.3, F53C3.4, F53C3.5,
F53C3.6, F53E4.1, F53E4.2, F53F1.3, F53F1.4, F53F10.8, F53F4.1, F53F4.15, F53F4.4, F53F8.3, F53G12.11, F53G12.13, F53G12.4, F53G2.3, F53H1.3, F53H2.3, F53H4.2, F53H4.3, F54A3.2, F54A3.6, F54B11.11, F54B11.7, F54B11.8, F54B3.1, F54B3.4,
F54B8.1, F54C1.1, F54C1.6, F54C8.1, F54C8.6, F54C8.7, F54C9.14, F54C9.3, F54C9.7, F54C9.9, F54D10.4, F54D10.5, F54D10.9, F54D12.10, F54D12.2, F54D5.15, F54D5.5, F54D5.9, F54E2.1, F54E4.2, F54E4.3, F54E4.4, F54F12.1, F54F12.2, F54F2.6,
F54F2.7, F54F2.9, F54F7.8, F54H12.4, F54H12.5, F54H12.7, F54H12.8, F55A11.11, F55A11.6, F55A11.8, F55A12.5, F55A3.6, F55A4.4, F55A4.7, F55B11.2, F55B11.3, F55B12.10, F55C12.2, F55C9.14, F55C9.15, F55C9.6, F55D1.1, F55D12.5, F55E10.2, F55F1.2,
F55F10.3, F55F8.2, F55G1.15, F55G11.6, F55G11.7, F55G11.8, F55H12.3, F55H2.5, F55H2.7, F56A4.12, F56A6.5, F56A8.3, F56B3.3, F56B3.9, F56B6.6, F56C11.3, F56C3.10, F56C3.5, F56C3.7, F56C3.8, F56D1.1, F56D3.1, F56D5.3, F56D5.6, F56D5.9,
F56D6.11, F56D6.12, F56D6.14, F56F10.2, F56F11.1, F56G4.6, F56H1.10, F56H11.6, F56H6.13, F56H6.3, F56H6.4, F56H6.7, F56H6.9, F56H9.2, F57A10.4, F57A8.1, F57B1.6, F57B1.8, F57B1.9, F57B10.8, F57B7.2, F57B9.3, F57C12.2, F57C12.6, F57C7.4,
F57C9.6, F57E7.2, F57G12.1, F57G12.2, F57G4.1, F57G9.3, F57G9.7, F57H12.6, F58A3.4, F58A4.1, F58D12.1, F58D12.3, F58D12.5, F58D2.4, F58D5.2, F58D5.5, F58D5.9, F58E1.13, F58E2.2, F58E2.4, F58E6.13, F58E6.4, F58E6.5, F58F12.1, F58F12.2,
F58F12.3, F58F6.3, F58F6.5, F58F6.6, F58F9.10, F58F9.6, F58G1.2, F58G1.8, F58G6.3, F58G6.7, F58H1.2, F58H1.5, F58H1.6, F58H1.7, F58H7.1, F59A1.11, F59A1.15, F59A1.16, F59A1.6, F59A2.2, F59A2.5, F59A3.12, F59A3.2, F59A6.11, F59A6.3,
F59A7.11, F59A7.2, F59A7.7, F59B1.2, F59B10.2, F59B10.4, F59B10.6, F59E12.1, F59E12.3, F59E12.9, F59F5.5, F59H6.14, F59H6.2, faah-1, famh-136, famk-1, far-2, fard-1, fars-2, fask-1, fat-2, fat-5, fax-1, faxc-1, faxc-2,
fbl-1, fbp-1, fbxa-1, fbxa-107, fbxa-112, fbxa-114, fbxa-118, fbxa-120, fbxa-126, fbxa-127, fbxa-13, fbxa-133, fbxa-134, fbxa-135, fbxa-137, fbxa-138, fbxa-139, fbxa-141, fbxa-143, fbxa-144, fbxa-145, fbxa-148, fbxa-15, fbxa-153, fbxa-154,
fbxa-166, fbxa-171, fbxa-174, fbxa-179, fbxa-18, fbxa-181, fbxa-183, fbxa-184, fbxa-188, fbxa-189, fbxa-190, fbxa-195, fbxa-200, fbxa-203, fbxa-208, fbxa-21, fbxa-210, fbxa-211, fbxa-213, fbxa-214, fbxa-216, fbxa-22, fbxa-220, fbxa-221, fbxa-222,
fbxa-223, fbxa-25, fbxa-26, fbxa-27, fbxa-32, fbxa-35, fbxa-36, fbxa-37, fbxa-44, fbxa-45, fbxa-48, fbxa-5, fbxa-56, fbxa-6, fbxa-60, fbxa-62, fbxa-73, fbxa-74, fbxa-75, fbxa-82, fbxa-84, fbxa-88, fbxa-94, fbxa-97, fbxa-98,
fbxb-10, fbxb-105, fbxb-108, fbxb-114, fbxb-115, fbxb-116, fbxb-19, fbxb-20, fbxb-22, fbxb-26, fbxb-28, fbxb-29, fbxb-30, fbxb-36, fbxb-42, fbxb-45, fbxb-46, fbxb-52, fbxb-6, fbxb-60, fbxb-68, fbxb-69, fbxb-71, fbxb-72, fbxb-77,
fbxb-8, fbxb-82, fbxb-99, fbxc-1, fbxc-14, fbxc-16, fbxc-18, fbxc-2, fbxc-21, fbxc-23, fbxc-26, fbxc-27, fbxc-3, fbxc-36, fbxc-39, fbxc-4, fbxc-40, fbxc-47, fbxc-49, fbxc-5, fbxc-50, fbxc-51, fbxc-53, fbxc-54, fbxc-55,
fbxl-3, fbxl-4, fbxo-11.2, fcho-1, fdr-1, fecl-1, feh-1, fem-1, fem-2, fer-1, ferl-1, fhod-1, fig-1, figl-1, fil-2, fip-1, fip-2, fip-3, fip-4, fip-7, fipr-12, fipr-14, fipr-16, fipr-17, fipr-22,
fipr-28, fipr-5, fipr-6, fis-1, fis-2, fkb-1, fkb-4, fkb-5, fkb-6, fkb-8, fkh-6, fkh-8, flap-1, flh-2, fln-1, flp-1, flp-10, flp-11, flp-12, flp-13, flp-14, flp-15, flp-17, flp-18, flp-19,
flp-2, flp-22, flp-23, flp-24, flp-28, flp-3, flp-32, flp-34, flp-4, flp-5, flp-7, flr-1, flr-4, fmi-1, fmo-2, fmo-4, fndc-1, fnta-1, folt-3, fos-1, fpn-1.1, fpn-1.2, fre-1, frg-1, frk-1,
frm-10, frm-5.1, frm-7, frm-8, frpr-1, frpr-10, frpr-12, frpr-13, frpr-14, frpr-17, frpr-19, frpr-21, frpr-5, ftn-1, ftn-2, ftr-1, fubl-1, fubl-4, fut-1, fut-2, fut-8, fzy-1, gad-2, gadr-2, gadr-3,
gakh-1, gana-1, gar-1, gar-2, gasr-8, gba-2, gbb-1, gbb-2, gck-1, gcp-2.1, gcs-1, gcst-1, gcy-1, gcy-11, gcy-14, gcy-15, gcy-19, gcy-2, gcy-22, gcy-23, gcy-25, gcy-3, gcy-31, gcy-33, gcy-35,
gcy-4, gcy-5, gcy-6, gcy-7, gcy-8, gda-1, gda-2, gdh-1, gei-1, gei-3, gei-4, gex-2, gex-3, gfat-2, gfi-1, gfi-3, gfl-1, gfrl-1, gfrp-1, ghi-1, gid-1, gid-7, gid-8, gip-2, gipc-2,
gla-3, glb-11, glb-13, glb-16, glb-18, glb-19, glb-2, glb-24, glb-25, glb-26, glb-27, glb-29, glb-32, glb-33, glb-34, glb-4, glb-9, glc-3, glct-2, glct-4, glct-5, gld-1, gldc-1, gldi-10, gldi-11,
gldi-2, gldi-5, gldi-8, gldi-9, glel-1, glf-1, glit-1, gln-5, glna-1, glna-3, glo-3, glo-4, glr-2, glr-4, glr-8, glr-9, gls-1, glt-1, glt-3, glt-4, glt-5, gly-1, gly-10, gly-14, gly-17,
gly-21, gly-6, gly-7, gly-9, gmd-2, gmpr-1, gmps-1, golg-2, golg-4, golg-5, gon-1, gon-2, gop-2, gopc-1, gos-28, got-1.1, got-2.2, gpa-1, gpa-10, gpa-12, gpa-14, gpa-17, gpa-18, gpa-2, gpa-5,
gpd-3, gpi-1, gpn-1, gpr-1, gpx-2, gpx-4, gras-1, grd-11, grd-14, grd-16, grd-5, grd-9, grdn-1, grh-1, grif-1, grl-1, grl-14, grl-16, grl-17, grl-2, grl-21, grl-26, grl-29, grl-30, grl-31,
grl-5, grl-6, grl-7, grl-9, grsp-1, grsp-2, gskl-1, gsnl-1, gsox-1, gsp-1, gsp-2, gsp-3, gss-1, gst-15, gst-24, gst-26, gst-31, gst-38, gst-39, gst-40, gst-41, gst-43, gst-44, gst-6, gstk-2,
gsto-2, gtbp-1, gtf-2E2, gtf-2H1, gtf-2H4, gtnt-1, gtnt-11, gtnt-13, gtnt-20, gtnt-22, gtnt-23, gtnt-24, gtnt-25, gtnt-29, gtnt-3, gtnt-31, gtnt-32, gtnt-33, gtnt-34, gtnt-35, gtnt-37, gtnt-41, gtnt-42, gtnt-43, gtnt-45,
gtnt-53, gtnt-54, gtnt-57, gtnt-58, gtnt-7, gtnt-9, gtr-1, gtsf-1, gur-4, gut-2, gyf-1, H01G02.1, H01G02.3, H01M10.2, H03E18.1, H03G16.1, H03G16.5, H03G16.6, H04D03.2, H04J21.1, H04M03.11, H05C05.2, H05C05.4, H06H21.11, H06H21.8,
H06I04.5, H08J11.2, H08J19.1, H09F14.1, H10D12.2, H10D18.1, H10E21.1, H10E21.4, H11E01.3, H12D21.11, H12D21.6, H12I13.6, H14A12.3, H14A12.5, H14E04.2, H14E04.4, H20E11.1, H20E11.2, H20E11.3, H20J04.6, H20J04.9, H23L24.1, H24K24.2, H25K10.4, H25P06.5,
H27A22.1, H28G03.3, H29C22.1, H34I24.2, H35B03.2, H37A05.4, H38K22.6, H39E20.1, H39E23.2, H40L08.1, H40L08.2, H43E16.1, haao-1, hacd-1, hach-1, ham-1, ham-2, hap-1, hasp-1, hat-1, hcf-1, hcp-3, hda-3, hda-6, hdl-2,
hecd-1, hecw-1, heh-1, hel-1, henn-1, heri-1, hex-1, hgap-1, hgap-2, hhat-1, hhat-2, hif-1, hil-1, hil-4, hil-5, hil-8, him-1, him-10, him-17, him-4, him-5, him-6, hint-1, his-1, his-10,
his-12, his-13, his-14, his-18, his-25, his-26, his-30, his-31, his-33, his-35, his-41, his-42, his-43, his-5, his-60, his-69, his-70, his-71, his-74, his-9, hlh-10, hlh-12, hlh-13, hlh-15, hlh-25,
hlh-33, hlh-34, hmbx-1, hmg-1.1, hmg-5, hmgs-1, hmit-1.1, hmit-1.2, hmit-1.3, hmp-2, hmt-1, hog-1, hop-1, hot-1, hot-7, hot-8, hpa-2, hpl-2, hpo-12, hpo-15, hpo-25, hpo-28, hpo-31, hpo-33, hpo-38,
hpo-6, hpo-9, hrde-1, hrde-2, hrde-4, hrg-1, hrg-10, hrg-11.2, hrg-11.4, hrg-13, hrg-14, hrg-4, hrg-5, hrg-7, hrpk-1, hrpk-2, hrpl-1, hrpr-1, hsd-1, hsp-12.2, hsp-12.3, hsp-25, hsp-6, hsp-60, hsp-90,
hst-3.2, htp-1, htp-2, htp-3, htrl-1, htz-1, hxk-1, hyl-1, hyls-1, iars-2, icd-1, icl-1, icln-1, icmt-1, ida-1, idh-1, idh-2, idpa-1, idpa-3, idpb-2, idpb-3, idpb-4, idpc-4, idpp-12, idpp-3,
idpp-4, idpp-7, ifa-3, ifas-3, ifbp-1, ifd-1, ife-1, ife-3, ife-4, ife-5, iff-1, ifg-1, ift-139, ift-20, ift-43, ifta-2, ify-1, igcm-1, igcm-2, igdb-3, igeg-1, iglr-3, ikb-1, ilcr-1, ile-1,
ilys-3, ilys-6, ima-1, ima-2, ima-3, imb-1, imb-2, immp-1, immt-2, imp-1, imp-2, imp-3, imph-1, ina-1, inft-2, inos-1, inpp-4B, ins-1, ins-10, ins-11, ins-13, ins-14, ins-15, ins-17, ins-19,
ins-20, ins-22, ins-23, ins-25, ins-26, ins-3, ins-30, ins-31, ins-32, ins-34, ins-35, ins-36, ins-37, ins-5, ins-9, insc-1, inso-1, ints-3, ints-7, ints-8, inx-1, inx-11, inx-12, inx-14, inx-15,
inx-17, inx-18, inx-19, inx-20, inx-21, inx-22, inx-3, inx-5, inx-6, inx-7, inx-8, ipgm-1, ipla-4, ipla-7, ipmk-1, ippk-1, irg-2, irg-3, irg-5, irg-6, irg-7, irk-2, irk-3, irld-10, irld-12,
irld-15, irld-16, irld-17, irld-19, irld-20, irld-23, irld-24, irld-25, irld-29, irld-3, irld-31, irld-32, irld-36, irld-38, irld-42, irld-43, irld-44, irld-46, irld-47, irld-50, irld-51, irld-6, irld-60, irld-61, irld-63,
irld-64, irld-66, irld-8, irld-9, ist-1, isy-1, itr-1, ivd-1, ivns-1, ivph-3, jac-1, jamp-1, jbts-14, JC8.4, JC8.7, jip-1, jkk-1, jmjc-1, jnk-1, jph-1, jud-4, K01A11.1, K01A11.3, K01A12.3, K01A12.4,
K01A6.7, K01A6.8, K01B6.3, K01D12.1, K01D12.15, K01D12.8, K01G5.10, K01H12.4, K02B12.6, K02B2.6, K02B7.3, K02B9.3, K02C4.5, K02D10.2, K02D10.3, K02E10.5, K02E10.7, K02E11.10, K02E11.5, K02E2.1, K02E2.6, K02E2.8, K02E7.1, K02E7.11, K02E7.6,
K02E7.7, K02F2.5, K02G10.15, K03A1.4, K03A11.6, K03B4.1, K03B4.2, K03B4.6, K03B4.8, K03B8.14, K03B8.4, K03D3.2, K03D3.5, K03D7.8, K03H6.1, K03H6.4, K04A8.1, K04B12.2, K04C1.2, K04C2.3, K04C2.7, K04C2.8, K04D7.6, K04F1.1, K04F10.2,
K04G11.1, K04G11.3, K04G2.10, K04G2.9, K04H8.3, K05C4.3, K05C4.5, K05C4.7, K05C4.9, K05F1.1, K05F1.9, K05F6.10, K05F6.12, K05G3.2, K06A4.10, K06A4.6, K06A4.7, K06A5.3, K06A9.3, K06B4.4, K06B9.2, K06H6.5, K06H6.6, K06H7.1, K07A12.5,
K07B1.7, K07C11.10, K07D4.2, K07D4.5, K07E1.1, K07E12.2, K07E3.9, K07E8.1, K07E8.6, K07E8.7, K07F5.15, K07F5.17, K07F5.6, K07F5.8, K07G5.4, K07G5.5, K07G6.1, K07H8.5, K08B4.7, K08B5.2, K08C7.4, K08C9.1, K08C9.2, K08C9.5, K08D10.10,
K08D10.11, K08D10.13, K08D10.14, K08D12.8, K08D8.10, K08D8.11, K08D8.12, K08D8.2, K08D8.3, K08D8.7, K08D8.9, K08D9.4, K08D9.5, K08E4.2, K08E4.7, K08E5.1, K08E5.6, K08E7.4, K08E7.5, K08E7.6, K08E7.8, K08F4.3, K08F4.5, K08F8.7, K08F9.4,
K08H10.6, K08H2.2, K08H2.4, K08H2.5, K09A9.6, K09B3.1, K09C4.2, K09C4.4, K09C4.5, K09C6.2, K09C6.3, K09C6.8, K09C6.9, K09C8.2, K09D9.3, K09D9.9, K09E2.1, K09E2.3, K09E3.2, K09E3.4, K09E3.7, K09E4.1, K09E4.4, K09E9.1, K09E9.3,
K09E9.7, K09F6.10, K09F6.3, K09F6.5, K09G1.1, K09H11.10, K09H11.11, K09H11.5, K09H11.6, K09H11.9, K09H9.5, K10B3.1, K10B3.5, K10B4.1, K10B4.3, K10C2.2, K10C2.6, K10C2.7, K10C3.4, K10C3.5, K10C9.1, K10D11.3, K10D2.5, K10D2.8, K10D6.4,
K10G4.15, K10G4.16, K10G4.5, K10G6.5, K10G6.9, K10G9.2, K10H10.10, K10H10.6, K10H10.7, K10H10.9, K11D12.11, K11D12.13, K11D12.6, K11D12.7, K11D2.4, K11E8.7, K11H12.1, K11H12.5, K11H12.6, K11H3.3, K12B6.4, K12C11.1, K12C11.5, K12D12.4, K12D9.1,
K12H6.12, K12H6.4, K12H6.7, K12H6.9, kbp-2, kbp-3, kbp-4, kcc-2, kcmf-1, kcnl-1, kcnl-2, kcnl-3, kdp-1, kel-3, kel-8, kin-20, kin-21, kin-24, kin-32, kin-35, kin-36, kin-9, klc-1, klc-2, kle-2,
klo-1, klp-10, klp-15, klp-18, klp-19, klp-4, klp-6, klu-1, kmo-1, knl-1, knl-3, kola-1, kola-2, kola-4, kpc-1, kvs-1, kvs-5, kxd-1, lab-1, lact-3, lact-4, lact-5, lact-8, lact-9, lam-2,
lap-1, lap-2, larp-5, lbp-1, lbp-3, lbp-7, lcmt-1, ldp-1, lea-1, lec-3, lem-3, let-23, let-268, let-363, let-383, let-413, let-418, let-502, let-526, let-60, let-611, let-630, let-653, let-70, let-716,
let-721, let-754, let-858, lev-1, lex-1, lgc-12, lgc-19, lgc-20, lgc-22, lgc-24, lgc-29, lgc-33, lgc-34, lgc-37, lgc-41, lgc-42, lgc-44, lgc-47, lgc-48, lgc-49, lgc-50, lgc-51, lgc-56, lgc-57, lgc-58,
lgc-7, lgc-8, lgc-9, lhfp-4, lias-1, lid-1, lido-12, lido-14, lido-16, lido-4, lido-8, lig-4, lin-10, lin-11, lin-13, lin-17, lin-2, lin-22, lin-23, lin-25, lin-28, lin-29, lin-3, lin-31, lin-32,
lin-33, lin-35, lin-38, lin-39, lin-40, lin-48, lin-49, lin-5, lin-52, lin-53, lin-56, lin-59, lin-65, lin-66, linc-1, linc-29, linc-4, lipl-3, lipl-5, lips-1, lips-11, lips-13, lips-2, lips-6, lips-7,
lips-9, lir-1, lis-1, lit-1, lmbr-1, lmp-1, lmtr-3, lnp-1, lon-3, lon-8, lotr-1, lov-1, lpd-3, lpd-7, lpd-9, lpr-1, lpr-3, lpr-6, lron-13, lron-14, lron-3, lron-4, lron-5, lron-6, lron-7,
lron-9, lrp-1, lrx-1, lsd-1, lsl-1, lsm-1, lsm-8, lst-1, lst-2, lst-4, lsy-12, lsy-13, lsy-27, ltah-1.1, ltah-1.2, lurp-1, lury-1, lys-1, lys-2, lys-4, lys-5, lys-6, lys-7, lys-8, lys-9,
M01B2.10, M01B2.12, M01B2.13, M01B2.8, M01D7.9, M01E10.3, M01E11.1, M01E5.2, M01E5.4, M01F1.8, M01G12.2, M01G5.1, M01H9.2, M01H9.4, M01H9.5, M02A10.1, M02B1.4, M02B7.7, M02D8.5, M02D8.7, M02G9.4, M02H5.8, M03A8.3, M03B6.1, M03B6.3,
M03D4.4, M03E7.1, M03E7.2, M03F4.4, M04B2.4, M04B2.7, M04C3.5, M04C9.2, M04C9.4, M04D8.4, M04G7.1, M05B5.1, M05D6.1, M05D6.8, M106.2, M110.3, M110.9, M116.1, M116.5, M117.1, M142.8, M151.1, M151.2, M151.3, M151.9,
M153.5, M163.11, M163.5, M163.6, M176.10, M176.11, M195.4, M199.134, M199.2, M199.8, M28.10, M28.4, M28.9, M88.4, mab-20, mab-21, mab-23, mab-7, mac-1, madd-4, madf-1, madf-4, madf-5, maea-1, mafr-1,
mage-1, magi-1, magu-4, mai-1, mak-2, malt-1, mam-3, mam-5, mam-7, manf-1, mans-2, mans-3, map-1, map-2, maph-1.2, maph-1.3, maph-9, marc-3, marc-5, marc-6, math-10, math-11, math-13, math-14, math-17,
math-19, math-23, math-25, math-34, math-38, math-43, math-46, math-48, math-5, math-50, math-9, max-2, mbl-1, mboa-2, mboa-4, mboa-6, mbtr-1, mca-1, mca-2, mcm-10, mcm-3, mcp-1, mcrs-1, mdmh-35, mdss-1,
mdt-19, mdt-20, mdt-26, mdt-27, mdt-30, mdt-6, mdt-8, mec-14, mec-15, mec-17, mec-19, mec-8, med-2, mei-2, mek-1, mekk-3, mel-11, mel-32, mel-46, melo-2, melo-3, memi-2, memi-3, mep-1, mes-2,
mesp-1, met-1, metl-1, metl-17, metl-18, mex-1, mex-5, mfb-1, mfsd-10, mfsd-12, mfsd-13.1, mfsd-6, mfsd-8.1, mfsd-8.2, mfsd-8.3, mfsd-8.5, mgl-3, mgrn-1, mib-1, micu-1, mif-1, mif-3, mig-14, mig-17, mig-2,
mig-22, mig-23, mig-32, mig-5, mihp-2, mip-1, mir-8199, miro-2, mjl-1, mkk-4, mks-1, mlc-3, mlc-7, mlh-1, mlp-1, mls-1, mlst-8, mlt-10, mlt-2, mlt-7, mlt-9, mltn-10, mltn-11, mltn-12, mltn-13,
mltn-2, mltn-3, mltn-4, mltn-9, mmab-1, mml-1, mnat-1, mnk-1, mnp-1, moc-2, mod-5, mog-2, mog-5, mom-4, mop-25.2, morc-1, mpc-1, mpk-1, mpk-2, mppa-1, mppb-1, mps-1, mps-4, mpst-5, mpz-1,
mrg-1, mrp-3, mrp-7, mrpl-15, mrpl-16, mrpl-19, mrpl-2, mrpl-20, mrpl-21, mrpl-28, mrpl-34, mrpl-38, mrpl-39, mrpl-45, mrpl-46, mrpl-50, mrps-10, mrps-11, mrps-12, mrps-15, mrps-17, mrps-18.C, mrps-18A, mrps-18B, mrps-18C,
mrps-23, mrps-24, mrps-25, mrps-30, mrps-33, mrps-35, mrps-6, mrt-2, msa-1, msd-1, msd-3, msd-4, msh-4, msh-5, msi-1, msp-31, msp-32, msp-36, msp-38, msp-45, msp-64, msp-65, msp-77, msp-81, msra-1,
msrp-3, msrp-5, msrp-6, msrp-7, mstr-1, mtcu-2, mtg-1, mth-2, mthf-1, mtk-1, mtl-2, mtrf-1L, mttu-1, mtx-1, mtx-2, mus-101, mut-14, mut-15, mut-7, mvb-12, mxt-1, myo-1, myo-2, myo-3, myo-5,
myrf-1, nac-2, nadk-1, nadk-2, nanp-1, nap-1, nars-1, nas-1, nas-10, nas-13, nas-14, nas-16, nas-20, nas-23, nas-27, nas-3, nas-30, nas-31, nas-32, nas-36, nas-37, nas-38, nas-4, nasp-1, natc-1,
nbet-1, nbs-1, ncam-1, nck-1, ncr-1, ncr-2, ncs-2, ncs-7, ncx-10, ncx-4, ncx-5, ncx-8, ndk-1, ndua-12, ndua-2, ndua-7, ndua-8, ndub-10, ndub-3, ndub-5, ndub-6, ndub-8, nduc-2, nduf-6, nduf-9,
ndx-1, ndx-4, neg-1, nep-10, nep-11, nep-12, nep-15, nep-17, nep-2, nep-21, nep-22, nep-24, nep-25, nep-26, nep-3, neto-1, nex-4, nfi-1, nfki-1, nfm-1, nft-1, nfya-1, nfya-2, nfyb-1, nfyc-1,
ngn-1, nhl-1, nhr-1, nhr-100, nhr-109, nhr-113, nhr-115, nhr-118, nhr-121, nhr-124, nhr-125, nhr-129, nhr-130, nhr-132, nhr-134, nhr-138, nhr-139, nhr-14, nhr-142, nhr-148, nhr-157, nhr-159, nhr-162, nhr-165, nhr-166,
nhr-17, nhr-175, nhr-176, nhr-177, nhr-178, nhr-179, nhr-18, nhr-180, nhr-183, nhr-185, nhr-187, nhr-188, nhr-190, nhr-192, nhr-194, nhr-195, nhr-198, nhr-199, nhr-20, nhr-204, nhr-207, nhr-209, nhr-21, nhr-214, nhr-215,
nhr-216, nhr-217, nhr-222, nhr-23, nhr-230, nhr-233, nhr-234, nhr-236, nhr-242, nhr-243, nhr-244, nhr-25, nhr-251, nhr-255, nhr-256, nhr-257, nhr-26, nhr-265, nhr-267, nhr-268, nhr-269, nhr-27, nhr-270, nhr-271, nhr-272,
nhr-275, nhr-276, nhr-277, nhr-28, nhr-287, nhr-288, nhr-34, nhr-37, nhr-38, nhr-39, nhr-4, nhr-43, nhr-44, nhr-45, nhr-46, nhr-5, nhr-50, nhr-54, nhr-55, nhr-58, nhr-59, nhr-6, nhr-61, nhr-63, nhr-64,
nhr-68, nhr-70, nhr-71, nhr-74, nhr-77, nhr-81, nhr-82, nhr-83, nhr-85, nhr-88, nhr-89, nhr-9, nhr-92, nhr-95, nhr-96, nhr-98, nhr-99, nhx-3, nhx-4, nhx-6, nhx-9, nipi-3, nipi-4, nit-1, nkat-1,
nkat-3, nkb-1, nkb-3, nlf-1, nlp-10, nlp-101, nlp-14, nlp-19, nlp-2, nlp-20, nlp-24, nlp-25, nlp-27, nlp-29, nlp-30, nlp-31, nlp-34, nlp-36, nlp-39, nlp-41, nlp-45, nlp-47, nlp-49, nlp-5, nlp-50,
nlp-52, nlp-53, nlp-55, nlp-57, nlp-58, nlp-6, nlp-61, nlp-63, nlp-64, nlp-66, nlp-67, nlp-69, nlp-71, nlp-76, nlp-78, nlp-79, nlp-8, nlp-9, nlp-90, nlp-99, nmad-1, nmat-1, nmrk-1, nmt-1, nmtn-1,
nmur-1, nmur-3, noa-1, nob-1, nobh-1, noca-1, nonu-1, nop-1, nosr-1, nova-1, npa-1, npax-1, npax-2, nphp-1, nphp-4, npp-1, npp-14, npp-15, npp-4, npp-7, npp-8, npp-9, npr-12, npr-13, npr-18,
npr-19, npr-2, npr-20, npr-23, npr-30, npr-33, npr-35, npr-36, npr-39, npr-41, npr-42, npr-43, npr-44, npr-45, nprl-3, nra-2, nrde-2, nrf-5, nrfl-1, nrsn-1, nse-4, nsf-1, nspa-1, nspa-2, nspa-3,
nspa-4, nspa-5, nspa-6, nspa-7, nspa-8, nspa-9, nspb-12, nspb-8, nspd-10, nspd-3, nspe-1, nspe-2, nspe-3, nspe-4, nspe-6, nspe-8, nspf-3, nspg-1, nspg-11, nspg-13, nspg-5, nspg-6, nspg-7.1, nspg-7.2, nsph-1.2,
nsph-2, nsph-3.2, nsph-4.3, nssp-1, nssp-11, nssp-13, nssp-14, nssp-17, nssp-24, nssp-25, nssp-28, nssp-29, nssp-33, nssp-36, nssp-37, nssp-38, nssp-39, nssp-4, nssp-44, nssp-47, nssp-48, nssp-5, nssp-50, nssp-51, nssp-56,
nssp-57, nssp-58, nssp-6, nssp-60, nssp-61, nssp-63, nssp-67, nssp-68, nssp-7, nssp-73, nssp-74, nssp-76, nssp-78, nssp-79, nssp-8, nssp-80, nssp-82, nssp-83, nssp-85, nssp-86, nssp-87, nssp-91, nstp-1, nstp-4, nsun-1,
nsun-4, nsy-7, ntfc-1, ntl-9, nuaf-1, nuaf-6, nubp-1, numr-1, numr-2, nuo-1, nuo-3, nuo-4, nuo-6, nurf-1, nxt-1, nyn-1, oac-11, oac-13, oac-16, oac-17, oac-20, oac-22, oac-27, oac-32, oac-34,
oac-35, oac-38, oac-39, oac-44, oac-45, oac-58, oac-59, oac-9, oaz-1, obr-2, obr-3, oct-1, odd-1, odr-1, oef-1, ogt-1, oig-2, oig-4, oig-5, oig-8, ola-1, old-2, oma-1, oma-2, oops-1,
orai-1, orc-1, orc-2, osg-1, osgn-1, osm-1, osm-10, osm-8, osm-9, osta-1, osta-2, ostb-1, ostd-1, ostf-4, otpl-1, otpl-2, otpl-6, oxa-1, pacl-1, pafo-1, pak-1, pals-10, pals-11, pals-13, pals-14,
pals-17, pals-18, pals-20, pals-28, pals-30, pals-37, pals-4, pals-8, pals-9, pam-1, paml-2, panl-2, pap-2, paqr-2, par-3, par-5, par-6, parg-2, parp-1, pars-2, pas-6, pat-12, pat-2, pat-6, patr-1,
pax-1, pax-2, paxt-1, pbs-4, pbs-6, pbs-7, pcdr-1, pcmd-1, pcp-1, pcrg-1, pcyt-1, pdcd-2, pde-1, pde-12, pde-3, pde-4, pde-5, pdf-2, pdfr-1, pdhb-1, pdhk-2, pdl-1, pdpr-1, pdr-1, pdtf-1,
pef-1, pei-1, pei-2, peli-1, pelo-1, pen-2, pept-2, perm-1, perm-4, perm-5, pes-1, pes-5, pes-7, pes-9, pfas-1, pfd-1, pfd-3, pfd-6, pfn-1, pfn-2, pfs-2, pfut-1, pgal-1, pgap-1, pgap-2,
pgap-3, pges-2, pghm-1, pgl-2, pgm-2, pgp-11, pgp-5, pgp-7, pgph-3, pgs-1, pha-4, phat-1, phat-4, phat-6, phat-7, phb-1, phf-30, phf-32, phf-33, phf-34, phg-1, phip-1, phkg-1, pho-1, pho-11,
pho-12, pho-13, pho-14, pho-4, pho-7, picc-1, pid-1, pid-2, pid-4, pie-1, pifk-1A, pigb-1, pigg-1, pigl-1, pigo-1, pigs-1, pigu-1, pigx-1, piki-1, pin-2, pink-1, pinn-4, pir-1, pisy-1, pitr-1,
pitr-6, pkc-1, pkc-2, pkg-2, pkn-1, pks-1, plc-1, plc-4, plg-1, plp-2, plpp-1.1, plpr-1, plr-1, plrg-1, pmk-1, pmk-2, pmlr-1, pmp-1, pmp-3, pmp-5, pmpl-1, pmt-1, pnk-4, pno-1, pnpt-1,
pod-2, polk-1, poml-1, poml-3, popl-1, popl-5, pot-2, pot-3, pph-4.1, pph-4.2, pph-6, ppk-1, ppk-2, ppm-1.G, ppw-1, pqbp-1.2, pqe-1, pqm-96, pqn-11, pqn-13, pqn-15, pqn-16, pqn-18, pqn-2, pqn-20,
pqn-27, pqn-36, pqn-48, pqn-52, pqn-54, pqn-57, pqn-59, pqn-65, pqn-71, pqn-72, pqn-74, pqn-76, pqn-79, pqn-82, pqn-88, pqn-90, pqn-91, pqn-96, prcc-1, prde-1, prdh-1, prdm-14, prdx-6, prg-1, prg-2,
prhg-1, pri-1, pri-2, prk-2, prmt-1, prmt-4, prmt-7, pro-2, prom-1, prp-18, prp-38, prp-39, prp-9, prpf-4, prps-1, prx-1, prx-11, prx-14, prx-2, prx-3, prx-6, psd-1, psf-1, psf-3, psme-3,
pssy-1, pst-1, pstk-1, ptb-1, ptc-3, ptd-2, ptp-1, ptp-3, ptp-4A2, ptp-8, ptpn-22, ptr-10, ptr-13, ptr-15, ptr-21, ptr-22, ptr-23, ptr-24, ptr-3, ptr-6, ptrg-1, pud-4, pudl-1, puf-11, puf-4,
puf-6, puf-9, pugs-1, pugs-6, pugs-7, pugs-8, pup-3, pvf-1, pxd-1, pxl-1, pxn-1, pycr-1, pygo-1, pyk-1, pyr-1, pzf-1, pzls-1, qars-1, qua-1, qui-1, R01E6.2, R01E6.7, R01H10.4, R01H2.1, R01H2.4,
R02C2.7, R02D3.8, R02D5.1, R02D5.10, R02D5.8, R02D5.9, R02E12.4, R02E12.5, R02E4.2, R02E4.3, R02F11.1, R02F2.1, R03G8.1, R03G8.3, R03G8.6, R03H10.2, R03H10.5, R03H10.6, R04A9.1, R04A9.3, R04B3.1, R04B3.3, R04B5.11, R04B5.5, R04E5.8,
R04F11.2, R04F11.3, R04F11.5, R05A10.5, R05A10.7, R05A10.8, R05C11.2, R05D7.1, R05D7.2, R05F9.9, R05G6.10, R05G6.9, R05G9.5, R05H10.3, R05H11.1, R05H5.3, R05H5.7, R06A10.3, R06B10.1, R06B10.7, R06B9.5, R06C7.6, R07A4.3, R07A4.4, R07B1.5,
R07B1.7, R07B7.6, R07B7.8, R07B7.9, R07C12.3, R07C12.4, R07C3.3, R07E3.1, R07E4.5, R07E5.15, R07E5.17, R07E5.4, R07E5.5, R07E5.7, R07G3.7, R07H5.11, R08A2.1, R08C7.1, R08C7.12, R08C7.5, R08D7.7, R08E3.3, R08F11.4, R08H2.10, R09A8.2,
R09A8.9, R09B5.11, R09E10.10, R09E10.5, R09H3.2, R102.10, R102.11, R106.5, R107.2, R10A10.1, R10D12.10, R10D12.15, R10D12.6, R10D12.7, R10D12.8, R10E4.1, R10E4.11, R10E4.6, R10E4.9, R10E8.5, R10F2.4, R10H1.1, R10H10.3, R10H10.4, R119.3,
R11A8.1, R11D1.13, R11D1.2, R11D1.4, R11D1.7, R11F4.1, R11F4.2, R11G1.1, R11G1.7, R11G11.3, R11H6.4, R11H6.5, R12B2.6, R12B2.8, R12C12.10, R12C12.4, R12C12.5, R12E2.6, R12E2.7, R12E2.8, R12G8.1, R13A1.3, R13A1.7, R13A5.7, R13D11.1,
R13D11.4, R13H4.7, R13H7.2, R144.10, R144.12, R144.13, R148.3, R148.4, R151.4, R151.8, R155.3, R155.4, R160.10, R160.2, R160.6, R166.3, R193.2, R52.4, R52.6, R53.8, R74.7, R74.8, rab-1, rab-10, rab-11.1,
rab-18, rab-21, rab-28, rab-3, rab-33, rab-6.1, rabr-2, rabr-3, rabx-5, rac-2, rack-1, rad-50, rad-51, rad-8, raga-1, ragc-1, ram-2, ram-5, ran-1, ran-3, ran-4, rap-3, rba-1, rbc-2, rbf-1,
rbg-2, rbm-22, rbm-28, rbm-3.1, rbm-34, rbm-39, rbm-5, rbpl-1, rbr-2, rcan-1, rcat-1, rcq-5, rcs-1, rde-2, rde-3, rde-4, rec-8, ref-2, rege-1, rep-1, reps-1, ret-1, rexd-1, rfc-1, rfgp-2,
rfip-1, rfip-2, rft-2, rfth-1, rga-1, rga-3, rga-4, rga-5, rga-6, rga-9, rgl-1, rgs-2, rgs-4, rgs-9, rha-2, rhgf-1, rhi-1, rho-1, rhy-1, rib-2, ric-19, ric-3, ric-4, ric-7, rict-1,
rig-4, rig-5, rike-1, ril-1, rimb-1, rlbp-1, rme-4, rmh-1, rmh-2, rml-1, rml-3, rnf-113, rnf-121, rnf-126, rnf-5, rnh-1.1, rnh-1.2, rnh-2, rnp-7, rnr-1, rnr-2, rnst-2, rocf-1, rol-6, rom-2,
rom-3, rom-5, rpa-1, rpa-4, rpac-19, rpac-40, rpap-2, rpb-10, rpb-12, rpb-2, rpb-9, rpc-2, rpc-25, rpi-2, rpia-1, rpl-10a, rpl-11.1, rpl-11.2, rpl-12, rpl-13, rpl-13A, rpl-15, rpl-22, rpl-23A.1, rpl-26,
rpl-27, rpl-3, rpl-31, rpl-32, rpl-36A, rpl-37A, rpl-38, rpl-7, rpl-8, rpl-9, rplp-0, rplp-1, rpm-1, rpms-1, rpn-13, rpn-6.2, rps-12, rps-15, rps-15A, rps-16, rps-18, rps-2, rps-23, rps-24, rps-26,
rps-27A, rps-28, rps-3, rps-3A, rps-4, rps-6, rps-7, rpsa-1, rpt-4, rpt-5, rpt-6, rpy-1, rrf-3, rrp-1, rrp-8, rrsr-1, rsf-1, rskn-2, rsp-4, rsp-5, rsy-1, rtel-1, sad-1, saeg-1, sago-1,
sams-3, sams-4, sand-1, sap-140, sap-49, sar-1, sars-2, sart-3, sas-1, sas-4, sas-5, sas-6, sax-7, sca-1, scav-2, scav-5, scbp-2, scc-3, scl-12, scl-14, scl-15, scl-17, scl-18, scl-24, scl-25,
scl-5, scl-6, scl-8, scl-9, scp-1, scpl-3, scpl-4, scrm-1, scrm-2, scrm-4, scrm-5, scrm-6, scrm-7, scrm-8, scrt-1, scvp-1, scyl-1, sdc-2, sde-2, sds-22, sdz-1, sdz-11, sdz-12, sdz-13, sdz-28,
sdz-3, sdz-31, sdz-34, sdz-35, sdz-38, sdz-8, seb-3, sec-11, sec-15, sec-16A.2, sec-20, sec-31, sec-5, sec-61.A, sec-61.B, sec-62, sec-8, secs-1, sedl-1, sel-10, sel-11, sel-13, sel-2, sel-5, sel-7,
selt-1.2, sem-5, semo-1, ser-1, ser-2, ser-4, ser-5, ser-7, serp-1.1, serr-1, set-1, set-11, set-17, set-18, set-22, set-23, set-24, set-25, set-27, set-3, set-32, set-5, set-8, sex-1, sftb-2,
sftd-3, sfxn-2, sfxn-5, sgca-1, sgcb-1, sgn-1, sgt-1, shpk-1, shq-1, shw-3, sid-1, sid-2, sike-1, sinh-1, sir-2.3, ska-3, skih-2, skpo-1, skpo-2, skr-13, skr-17, skr-21, skr-8, slc-17.2, slc-17.4
